Organism: Sus scrofa
Source: Gene Ontology annotations
Aspect: molecular function
Evidence codes: IBA biological aspect of ancestor; IEA electronic annotation

Genes annotated directly (1):
- AUH: enables, IBA; IEA

GO term: methylglutaconyl-CoA hydratase activity
Catalysis of the reaction: (S)-3-hydroxy-3-methylglutaryl-CoA = trans-3-methylglutaconyl-CoA + H2O.
Identifier: GO:0004490
Parent terms: is a hydro-lyase activity
